microRNA set: GO0006367 transcription initiation from rna polymerase ii promoter
Species: Homo sapiens
Database: miEAA, miRWalk GO mature

microRNAs (207):
hsa-miR-193b-3p, hsa-miR-195-5p, hsa-miR-425-5p, hsa-miR-17-5p, hsa-miR-769-3p, hsa-miR-205-5p, hsa-miR-196a-5p, hsa-miR-484, hsa-miR-16-2-3p, hsa-miR-423-5p, hsa-miR-155-5p, hsa-miR-449c-5p, hsa-miR-129-5p, hsa-miR-26b-5p, hsa-miR-324-3p, hsa-miR-199a-3p, hsa-miR-320c, hsa-miR-663a, hsa-miR-9-5p, hsa-miR-148b-3p, hsa-miR-630, hsa-miR-372-3p, hsa-miR-378a-5p, hsa-miR-125b-5p, hsa-miR-1226-3p,
hsa-miR-23a-3p, hsa-miR-222-3p, hsa-miR-378a-3p, hsa-miR-433-3p, hsa-let-7b-5p, hsa-miR-34b-5p, hsa-miR-92b-3p, hsa-miR-22-3p, hsa-miR-141-3p, hsa-miR-206, hsa-miR-1-3p, hsa-miR-2110, hsa-miR-296-3p, hsa-miR-1180-3p, hsa-miR-769-5p, hsa-miR-15b-5p, hsa-miR-27b-3p, hsa-miR-132-3p, hsa-miR-25-3p, hsa-miR-17-3p, hsa-miR-1268a, hsa-let-7c, hsa-miR-27a-3p, hsa-miR-20a-5p, hsa-miR-181c-5p,
hsa-miR-146a-5p, hsa-miR-100-5p, hsa-miR-320a-3p, hsa-miR-103a-3p, hsa-miR-346, hsa-miR-124-3p, hsa-miR-425-3p, hsa-miR-29c-3p, hsa-miR-1301-3p, hsa-let-7g-5p, hsa-miR-423-3p, hsa-miR-449a, hsa-miR-377-3p, hsa-miR-149-5p, hsa-miR-93-3p, hsa-miR-192-5p, hsa-miR-32-5p, hsa-miR-133a-3p, hsa-miR-135b-5p, hsa-miR-199a-5p, hsa-miR-449b-5p, hsa-miR-491-5p, hsa-miR-454-3p, hsa-miR-652-3p, hsa-miR-128-3p,
hsa-miR-99a-3p, hsa-miR-150-5p, hsa-let-7c-5p, hsa-miR-671-5p, hsa-miR-210-3p, hsa-miR-218-5p, hsa-miR-488-5p, hsa-miR-185-5p, hsa-miR-148a-3p, hsa-miR-505-3p, hsa-miR-143-3p, hsa-miR-1296-5p, hsa-miR-302c-3p, hsa-let-7f-5p, hsa-miR-335-5p, hsa-miR-324-5p, hsa-miR-186-5p, hsa-miR-99b-5p, hsa-miR-613, hsa-miR-765, hsa-miR-23b-3p, hsa-miR-188-5p, hsa-miR-877-5p, hsa-miR-96-5p, hsa-miR-98-5p,
hsa-miR-374b-5p, hsa-miR-340-5p, hsa-miR-216a-5p, hsa-miR-21-5p, hsa-miR-34a-5p, hsa-miR-122-5p, hsa-miR-302d-3p, hsa-miR-26a-5p, hsa-miR-130a-3p, hsa-miR-125a-5p, hsa-miR-200b-3p, hsa-miR-18b-5p, hsa-miR-1303, hsa-miR-421, hsa-miR-148b-5p, hsa-let-7a-5p, hsa-miR-224-5p, hsa-miR-21-3p, hsa-miR-330-3p, hsa-miR-874-3p, hsa-miR-20b-5p, hsa-miR-30a-5p, hsa-miR-181b-5p, hsa-miR-130b-3p, hsa-miR-590-3p,
hsa-miR-320b, hsa-miR-107, hsa-miR-92a-1-5p, hsa-miR-29b-3p, hsa-miR-137-3p, hsa-miR-15a-5p, hsa-miR-138-5p, hsa-miR-183-5p, hsa-miR-223-3p, hsa-miR-203a-3p, hsa-miR-30b-5p, hsa-miR-16-5p, hsa-miR-338-3p, hsa-miR-18a-3p, hsa-miR-30c-5p, hsa-miR-339-5p, hsa-let-7d-5p, hsa-miR-451a, hsa-miR-424-5p, hsa-miR-7-5p, hsa-miR-429, hsa-miR-1287-5p, hsa-miR-24-3p, hsa-miR-101-3p, hsa-miR-30b-3p,
hsa-miR-151a-3p, hsa-let-7e-5p, hsa-miR-519d-3p, hsa-miR-215-5p, hsa-miR-505-5p, hsa-miR-33a-5p, hsa-miR-455-3p, hsa-miR-130b-5p, hsa-miR-181a-5p, hsa-miR-106a-5p, hsa-miR-877-3p, hsa-miR-361-5p, hsa-let-7a-3p, hsa-miR-144-3p, hsa-miR-198, hsa-miR-760, hsa-miR-93-5p, hsa-miR-106b-5p, hsa-miR-935, hsa-miR-10b-5p, hsa-miR-10a-3p, hsa-miR-744-5p, hsa-miR-221-3p, hsa-miR-483-3p, hsa-miR-629-5p,
hsa-miR-10a-5p, hsa-miR-145-5p, hsa-miR-1229-3p, hsa-miR-126-3p, hsa-miR-34b-3p, hsa-miR-217-5p, hsa-miR-200a-3p, hsa-miR-328-3p, hsa-miR-182-5p, hsa-miR-204-5p, hsa-miR-375-3p, hsa-miR-99a-5p, hsa-miR-1260b, hsa-miR-615-3p, hsa-miR-208a-3p, hsa-miR-1225-3p, hsa-miR-197-3p, hsa-miR-301a-3p, hsa-miR-34c-5p, hsa-miR-766-3p, hsa-miR-135a-5p, hsa-miR-19b-3p, hsa-miR-149-3p, hsa-miR-31-5p, hsa-miR-30d-5p,
hsa-miR-331-3p, hsa-miR-19a-3p, hsa-miR-92a-3p, hsa-miR-625-5p, hsa-miR-532-3p, hsa-miR-18a-5p, hsa-miR-326
